Organism: Homo sapiens
Source: Alliance of Genome Resources disease annotations
Evidence codes: IAGP association of genotype and phenotype; IEA electronic annotation

Associated genes (2):
- ANXA11 (annexin A11): implicated via orthology, IEA based on AnxB11 (Dme), Anxa11 (Mmu) | implicated, IAGP
- ANXA7 (annexin A7): implicated via orthology, IEA based on AnxB11 (Dme)

Disease: amyotrophic lateral sclerosis type 23
An amyotrophic lateral sclerosis that has material basis in heterozygous mutation in the ANXA11 gene on chromosome 10q22.
Identifier: DOID:0080225
Synonyms: ALS23; amyotrophic lateral sclerosis 23
Parent terms: is a amyotrophic lateral sclerosis
